# positive regulation of rRNA processing (GO:2000234)

Organism: Mus musculus
Source: miEAA, GO Annotations indirect mature

microRNAs (21):
mmu-miR-3473c mmu-miR-410-3p mmu-miR-669e-5p mmu-miR-669b-5p mmu-miR-5119 mmu-miR-881-3p mmu-miR-10b-5p mmu-miR-543-3p mmu-miR-344e-3p mmu-miR-339-5p mmu-miR-344d-3p mmu-miR-374b-5p mmu-miR-466f-3p mmu-miR-10a-5p mmu-miR-707 mmu-miR-431-5p mmu-miR-343 mmu-miR-369-3p mmu-miR-342-3p mmu-miR-5101 mmu-miR-374c-5p
